Organism: Caenorhabditis elegans
Source: Gene Ontology annotations
Aspect: biological process
Evidence codes: IGI genetic interaction; IMP mutant phenotype

Genes annotated directly (1):
- mig-23 (Nucleoside-diphosphatase mig-23): involved in, IGI with SGD:S000000768, SGD:S000000807 PMID:14688791; IMP PMID:14688791

Further genes annotated to more specific terms (19):
- aldo-1 (Fructose-bisphosphate aldolase 1)
- aldo-2 (Fructose-bisphosphate aldolase 2)
- C50D2.7 (putative ADP-dependent glucokinase)
- enol-1 (Enolase)
- gpd-1 (Glyceraldehyde-3-phosphate dehydrogenase 1)
- gpd-2 (Glyceraldehyde-3-phosphate dehydrogenase 2)
- gpd-3 (Glyceraldehyde-3-phosphate dehydrogenase 3)
- gpd-4 (Glyceraldehyde-3-phosphate dehydrogenase 4)
- gpi-1 (Glucose-6-phosphate isomerase)
- hxk-1 (Phosphotransferase)
- hxk-2 (Phosphotransferase)
- hxk-3 (Phosphotransferase)
- ipgm-1 (2,3-bisphosphoglycerate-independent phosphoglycerate mutase)
- pfk-1.1 (ATP-dependent 6-phosphofructokinase 1)
- pfk-1.2 (ATP-dependent 6-phosphofructokinase 2)
- pgk-1 (putative phosphoglycerate kinase)
- pyk-1 (Pyruvate kinase)
- pyk-2 (Pyruvate kinase)
- tpi-1 (Triosephosphate isomerase)

GO term: ADP catabolic process
The chemical reactions and pathways resulting in the breakdown of ADP, adenosine 5'-diphosphate.
Identifier: GO:0046032
Synonyms: ADP breakdown; ADP catabolism; ADP degradation
Parent terms: is a purine ribonucleotide catabolic process; is a purine ribonucleoside diphosphate catabolic process; is a ADP metabolic process
Child terms with annotated genes: glycolytic process (19)
